Organism: Homo sapiens
Source: MSigDB 2026.2.Hs, WikiPathways

Members (12):
- BORCS8-MEF2B (BORCS8-MEF2B readthrough)
- CAMK2D (calcium/calmodulin dependent protein kinase II delta)
- CCND2 (cyclin D2)
- ELK1 (ETS transcription factor ELK1)
- KLF4 (KLF transcription factor 4)
- MEF2A (myocyte enhancer factor 2A)
- MEF2B (myocyte enhancer factor 2B)
- MEF2C (myocyte enhancer factor 2C)
- MEF2D (myocyte enhancer factor 2D)
- MYOCD (myocardin)
- NKX2-5 (NK2 homeobox 5)
- SRF (serum response factor)

Set: WP_SRF_AND_MIRS_IN_SMOOTH_MUSCLE_DIFFERENTIATION_AND_PROLIFERATION
SRF and miRs in smooth muscle differentiation and proliferation
Exact source: WP1991
